Compounds and their targets, Probes & Drugs
Organism: Homo sapiens
Each line gives the genes, then the name.

APP (biochemical pActivity 4.89); REP (biochemical pActivity 6.35); SYNJ2 (cellular pActivity 5.5) -> Dihydromyricetin
APP (biochemical pActivity 4.92) -> BUTYL CAFFEATE
APP (biochemical pActivity 5.24) -> trans-Clovamide
APP (biochemical pActivity 5.32) -> N4-Benzylquinazolin-2,4-diamine
APP (biochemical pActivity 5.33) -> Methoxyresorufin
APP (biochemical pActivity 5.51) -> Anti-amyloid agent-1
APP (biochemical pActivity 5.8) -> PMID26815044-Compound-64
APP (biochemical pActivity 5.85) -> AFTOBETIN
APP (biochemical pActivity 5.92); MAPT (biochemical pActivity 6.18) -> PE859
APP (biochemical pActivity 6.0) -> BPT
APP (biochemical pActivity 6.08) -> PD179210
APP (biochemical pActivity 6.2) -> PD180158
APP (biochemical pActivity 6.21) -> PD242599
APP (biochemical pActivity 6.3) -> PD179214
APP (biochemical pActivity 6.52) -> PD207363
APP (biochemical pActivity 6.65) -> Resorufin
APP (biochemical pActivity 6.73) -> PD180164
APP (biochemical pActivity 6.97) -> PD180163
APP (biochemical pActivity 6.97) -> MCAAD-3
APP (biochemical pActivity 7.12) -> PD182948
APP (biochemical pActivity 7.16) -> CRANAD-28
APP (biochemical pActivity 7.24) -> PD179209
APP (biochemical pActivity 7.26) -> DEHYDROZINGERONE
APP (biochemical pActivity 7.34) -> Pittsburgh Compound-B precursor
APP (biochemical pActivity 7.41) -> PD079757
APP (biochemical pActivity 7.43); MMP9 (cellular pActivity 4.1); MMP8 (cellular pActivity 4.06) -> PD242977
APP (biochemical pActivity 7.44) -> PD179211
APP (biochemical pActivity 7.48) -> PD182949
APP (biochemical pActivity 7.51) -> PD181801
APP (biochemical pActivity 7.52) -> PD179212
APP (biochemical pActivity 7.58) -> PD182950
APP (biochemical pActivity 7.62) -> AZD4694
APP (biochemical pActivity 7.73) -> PD179971
APP (biochemical pActivity 7.84) -> PD182947
APP (biochemical pActivity 7.84); MAPT (biochemical pActivity 5.59); SNCA (biochemical pActivity 6.52) -> BTA-1_b
APP (biochemical pActivity 7.92) -> PD182625
APP (biochemical pActivity 7.94) -> PD182597
APP (biochemical pActivity 7.98) -> MK-3328
APP (biochemical pActivity 8.02) -> PD181803
APP (biochemical pActivity 8.14) -> PD102319
